# Depressed nasal ridge

Organism: Homo sapiens
Source: Human Phenotype Ontology gene annotations

Lack of prominence of the nose resulting from a posteriorly-placed nasal ridge.

Genes with this phenotype in their diseases (132):
- PUS1 (pseudouridine synthase 1): myopathy, lactic acidosis, and sideroblastic anemia 1 (OMIM:600462, 1/2)
- GMNN (geminin DNA replication inhibitor): Meier-Gorlin syndrome 6 (OMIM:616835)
- ZIC2 (Zic family zinc finger 2): Midline interhemispheric variant of holoprosencephaly (ORPHA:93926, frequent); Lobar holoprosencephaly (ORPHA:93924, frequent); Alobar holoprosencephaly (ORPHA:93925, frequent); 1 more
- EDA (ectodysplasin A): X-linked hypohidrotic ectodermal dysplasia (ORPHA:181, very frequent)
- FAM20C (FAM20C golgi associated secretory pathway kinase): Osteosclerotic bone dysplasia (ORPHA:1832, very frequent)
- KDF1 (keratinocyte differentiation factor 1): Autosomal dominant hypohidrotic ectodermal dysplasia (ORPHA:1810, occasional)
- MN1 (MN1 proto-oncogene, transcriptional regulator): CEBALID syndrome (OMIM:618774, 2/3)
- MMP23B (matrix metallopeptidase 23B): 1p36 deletion syndrome (ORPHA:1606, frequent)
- PRMT7 (protein arginine methyltransferase 7): Short stature-brachydactyly-obesity-global developmental delay syndrome (ORPHA:464288, frequent)
- RET (ret proto-oncogene): Renal agenesis, bilateral (ORPHA:1848, very frequent)
- PEX12 (peroxisomal biogenesis factor 12): peroxisome biogenesis disorder type 3B (OMIM:266510)
- FOXH1 (forkhead box H1): Midline interhemispheric variant of holoprosencephaly (ORPHA:93926, frequent); Lobar holoprosencephaly (ORPHA:93924, frequent); Alobar holoprosencephaly (ORPHA:93925, frequent); 1 more
- PIGL (phosphatidylinositol glycan anchor biosynthesis class L): CHIME syndrome (ORPHA:3474, very frequent)
- DZIP1L (DAZ interacting zinc finger protein 1 like): Autosomal recessive polycystic kidney disease (ORPHA:731, very rare)
- CEP290 (centrosomal protein 290): Meckel syndrome (ORPHA:564, frequent)
- SOX9 (SRY-box transcription factor 9): campomelic dysplasia (OMIM:114290)
- PRDM16 (PR/SET domain 16): 1p36 deletion syndrome (ORPHA:1606, frequent)
- SMC1A (structural maintenance of chromosomes 1A): Semilobar holoprosencephaly (ORPHA:220386, frequent)
- CSPP1 (centrosome and spindle pole associated protein 1): Meckel syndrome (ORPHA:564, frequent)
- LUZP1 (leucine zipper protein 1): 1p36 deletion syndrome (ORPHA:1606, frequent)
- TMEM107 (transmembrane protein 107): Meckel syndrome (ORPHA:564, frequent)
- EDAR (ectodysplasin A receptor): Autosomal dominant hypohidrotic ectodermal dysplasia (ORPHA:1810, occasional)
- TCTN1 (tectonic family member 1): Meckel syndrome (ORPHA:564, frequent)
- PRKCZ (protein kinase C zeta): 1p36 deletion syndrome (ORPHA:1606, frequent)
- HESX1 (HESX homeobox 1): Combined pituitary hormone deficiencies, genetic forms (ORPHA:95494, frequent)
- CASZ1 (castor zinc finger 1): 1p36 deletion syndrome (ORPHA:1606, frequent)
- TBX1 (T-box transcription factor 1): 22q11.2 duplication syndrome (ORPHA:1727, frequent)
- TRIM33 (tripartite motif containing 33): Dislocation of the hip-dysmorphism syndrome (ORPHA:2412, frequent)
- B9D2 (B9 domain containing 2): Meckel syndrome (ORPHA:564, frequent)
- CNOT3 (CCR4-NOT transcription complex subunit 3): intellectual developmental disorder with speech delay, autism, and dysmorphic facies (OMIM:618672, 1/16)
- CREBBP (CREB binding lysine acetyltransferase): Menke-Hennekam syndrome 1 (OMIM:618332, 11/24)
- CC2D2A (coiled-coil and C2 domain containing 2A): Meckel syndrome (ORPHA:564, frequent)
- GREB1L (GREB1 like retinoic acid receptor coactivator): Renal agenesis, bilateral (ORPHA:1848, very frequent)
- RPGRIP1L (RPGRIP1 like): Meckel syndrome (ORPHA:564, frequent)
- CEP57 (centrosomal protein 57): Mosaic variegated aneuploidy syndrome (ORPHA:1052, occasional)
- WNT9B (Wnt family member 9B): Renal agenesis, bilateral (ORPHA:1848, very frequent)
- SKI (SKI proto-oncogene): 1p36 deletion syndrome (ORPHA:1606, frequent)
- BUB1 (BUB1 mitotic checkpoint serine/threonine kinase): Mosaic variegated aneuploidy syndrome (ORPHA:1052, occasional)
- TGIF1 (TGFB induced factor homeobox 1): Midline interhemispheric variant of holoprosencephaly (ORPHA:93926, frequent); Lobar holoprosencephaly (ORPHA:93924, frequent); Alobar holoprosencephaly (ORPHA:93925, frequent); 1 more
- POU1F1 (POU class 1 homeobox 1): Combined pituitary hormone deficiencies, genetic forms (ORPHA:95494, frequent)
- STAG2 (STAG2 cohesin complex component): Alobar holoprosencephaly (ORPHA:93925, frequent); Semilobar holoprosencephaly (ORPHA:220386, frequent)
- NODAL (nodal growth differentiation factor): Midline interhemispheric variant of holoprosencephaly (ORPHA:93926, frequent); Lobar holoprosencephaly (ORPHA:93924, frequent); Alobar holoprosencephaly (ORPHA:93925, frequent); 1 more
- ITGA8 (integrin subunit alpha 8): Renal agenesis, bilateral (ORPHA:1848, very frequent)
- LRP6 (LDL receptor related protein 6): Autosomal dominant hypohidrotic ectodermal dysplasia (ORPHA:1810, occasional)
- TMEM67 (transmembrane protein 67): Meckel syndrome (ORPHA:564, frequent)
- SIX3 (SIX homeobox 3): Midline interhemispheric variant of holoprosencephaly (ORPHA:93926, frequent); Lobar holoprosencephaly (ORPHA:93924, frequent); Alobar holoprosencephaly (ORPHA:93925, frequent); 1 more
- TMEM216 (transmembrane protein 216): Meckel syndrome (ORPHA:564, frequent)
- OTX2 (orthodenticle homeobox 2): Combined pituitary hormone deficiencies, genetic forms (ORPHA:95494, frequent)
- CHRND (cholinergic receptor nicotinic delta subunit): lethal multiple pterygium syndrome (OMIM:253290)
- TCTN3 (tectonic family member 3): Meckel syndrome (ORPHA:564, frequent); Orofaciodigital syndrome type 4 (ORPHA:2753, very frequent)
- RPS19 (ribosomal protein S19): Diamond-Blackfan anemia 1 (OMIM:105650)
- MAN2B1 (mannosidase alpha class 2B member 1): alpha-mannosidosis (OMIM:248500)
- SNAP29 (synaptosome associated protein 29): CEDNIK syndrome (ORPHA:66631, occasional)
- STIL (STIL centriolar assembly protein): Midline interhemispheric variant of holoprosencephaly (ORPHA:93926, frequent); Lobar holoprosencephaly (ORPHA:93924, frequent); Alobar holoprosencephaly (ORPHA:93925, frequent); 1 more
- SLC35C1 (solute carrier family 35 member C1): Leukocyte adhesion deficiency type II (ORPHA:99843, occasional)
- GAS1 (growth arrest specific 1): Midline interhemispheric variant of holoprosencephaly (ORPHA:93926, frequent); Lobar holoprosencephaly (ORPHA:93924, frequent); Alobar holoprosencephaly (ORPHA:93925, frequent); 1 more
- HSPG2 (heparan sulfate proteoglycan 2): 1p36 deletion syndrome (ORPHA:1606, frequent)
- TXNDC15 (thioredoxin domain containing 15): Meckel syndrome (ORPHA:564, frequent)
- EDARADD (EDAR associated via death domain): Autosomal dominant hypohidrotic ectodermal dysplasia (ORPHA:1810, occasional)
- DDR2 (discoidin domain receptor tyrosine kinase 2): spondyloepimetaphyseal dysplasia-short limb-abnormal calcification syndrome (OMIM:271665, 2/2)
- PAX7 (paired box 7): myopathy, congenital, progressive, with scoliosis (OMIM:618578, 1/5)
- SHH (sonic hedgehog signaling molecule): Midline interhemispheric variant of holoprosencephaly (ORPHA:93926, frequent); Lobar holoprosencephaly (ORPHA:93924, frequent); Alobar holoprosencephaly (ORPHA:93925, frequent); 1 more
- KDM6A (lysine demethylase 6A): Kabuki syndrome 1 (OMIM:147920, 2/6)
- RERE (arginine-glutamic acid dipeptide repeats): 1p36 deletion syndrome (ORPHA:1606, frequent)
- LMBR1 (limb development membrane protein 1): Laurin-Sandrow syndrome (ORPHA:2378, frequent)
- TCTN2 (tectonic family member 2): Meckel syndrome (ORPHA:564, frequent); Meckel syndrome 8 (OMIM:613885, 1/5)
- PEPD (peptidase D): Prolidase deficiency (ORPHA:742, frequent)
- CHRNG (cholinergic receptor nicotinic gamma subunit): lethal multiple pterygium syndrome (OMIM:253290)
- LHX4 (LIM homeobox 4): Combined pituitary hormone deficiencies, genetic forms (ORPHA:95494, frequent)
- TMEM231 (transmembrane protein 231): Meckel syndrome (ORPHA:564, frequent)
- HDAC6 (histone deacetylase 6): X-linked dominant chondrodysplasia, Chassaing-Lacombe type (OMIM:300863); X-linked dominant chondrodysplasia, Chassaing-Lacombe type (ORPHA:163966, very frequent)
- TMEM237 (transmembrane protein 237): Meckel syndrome (ORPHA:564, frequent)
- RPGRIP1 (RPGR interacting protein 1): Meckel syndrome (ORPHA:564, frequent)
- GABRD (gamma-aminobutyric acid type A receptor subunit delta): 1p36 deletion syndrome (ORPHA:1606, frequent)
- FBXO11 (F-box protein 11): intellectual developmental disorder with dysmorphic facies and behavioral abnormalities (OMIM:618089, 1/20)
- EDA2R (ectodysplasin A2 receptor): X-linked hypohidrotic ectodermal dysplasia (ORPHA:181, very frequent)
- PHGDH (phosphoglycerate dehydrogenase): Neu-Laxova syndrome 1 (OMIM:256520, 1/3)
- BUB1B (BUB1 mitotic checkpoint serine/threonine kinase B): Mosaic variegated aneuploidy syndrome (ORPHA:1052, occasional)
- ARSL (arylsulfatase L): Brachytelephalangic chondrodysplasia punctata (ORPHA:79345, frequent)
- CDON (cell adhesion associated, oncogene regulated): Midline interhemispheric variant of holoprosencephaly (ORPHA:93926, frequent); Lobar holoprosencephaly (ORPHA:93924, frequent); Alobar holoprosencephaly (ORPHA:93925, frequent); 1 more
- DLL1 (delta like canonical Notch ligand 1): Midline interhemispheric variant of holoprosencephaly (ORPHA:93926, frequent); Lobar holoprosencephaly (ORPHA:93924, frequent); Alobar holoprosencephaly (ORPHA:93925, frequent); 1 more
- GH1 (growth hormone 1): isolated growth hormone deficiency type IA (OMIM:262400, 1/1)
- ATRX (ATRX chromatin remodeler): X-linked alpha-thalassemia-intellectual disability syndrome (ORPHA:847, frequent)
- SKIC3 (SKI3 subunit of superkiller complex): trichohepatoenteric syndrome 1 (OMIM:222470)
- TWIST2 (twist family bHLH transcription factor 2): Focal facial dermal dysplasia type III (ORPHA:1807, very frequent)
- DISP1 (dispatched RND transporter family member 1): Midline interhemispheric variant of holoprosencephaly (ORPHA:93926, frequent); Lobar holoprosencephaly (ORPHA:93924, frequent); Alobar holoprosencephaly (ORPHA:93925, frequent); 1 more
- TRIP13 (thyroid hormone receptor interactor 13): Mosaic variegated aneuploidy syndrome (ORPHA:1052, occasional)
- GHR (growth hormone receptor): Laron syndrome (ORPHA:633, occasional)
- UBE4B (ubiquitination factor E4B): 1p36 deletion syndrome (ORPHA:1606, frequent)
- TFAP2B (transcription factor AP-2 beta): Char syndrome (ORPHA:46627, very frequent)
- PSAT1 (phosphoserine aminotransferase 1): Neu-Laxova syndrome 2 (OMIM:616038)
- KCNAB2 (potassium voltage-gated channel subfamily A regulatory beta subunit 2): 1p36 deletion syndrome (ORPHA:1606, frequent)
- MKS1 (MKS transition zone complex subunit 1): Meckel syndrome (ORPHA:564, frequent)
- BUB3 (BUB3 mitotic checkpoint protein): Mosaic variegated aneuploidy syndrome (ORPHA:1052, occasional)
- FOXA2 (forkhead box A2): Combined pituitary hormone deficiencies, genetic forms (ORPHA:95494, frequent)
- PDE4D (phosphodiesterase 4D): Acrodysostosis (ORPHA:950, very frequent)
- SPEN (spen family transcriptional repressor): 1p36 deletion syndrome (ORPHA:1606, frequent)
- FGFR1 (fibroblast growth factor receptor 1): Lobar holoprosencephaly (ORPHA:93924, frequent); Semilobar holoprosencephaly (ORPHA:220386, frequent)
- MYH3 (myosin heavy chain 3): Freeman-Sheldon syndrome (ORPHA:2053, very frequent)
- CRIPTO (cripto, EGF-CFC family member): Midline interhemispheric variant of holoprosencephaly (ORPHA:93926, frequent); Lobar holoprosencephaly (ORPHA:93924, frequent); Alobar holoprosencephaly (ORPHA:93925, frequent); 1 more
- B9D1 (B9 domain containing 1): Meckel syndrome (ORPHA:564, frequent)
- FGF20 (fibroblast growth factor 20): Renal agenesis, bilateral (ORPHA:1848, very frequent)
- PKHD1 (PKHD1 ciliary IPT domain containing fibrocystin/polyductin): Autosomal recessive polycystic kidney disease (ORPHA:731, very rare)
- MEGF8 (multiple EGF like domains 8): Carpenter syndrome (ORPHA:65759, frequent)
- KMT2D (lysine methyltransferase 2D): Kabuki syndrome 1 (OMIM:147920, 2/6)
- RMRP (RNA component of mitochondrial RNA processing endoribonuclease): Cartilage-hair hypoplasia (ORPHA:175, occasional)
- CHRNA1 (cholinergic receptor nicotinic alpha 1 subunit): lethal multiple pterygium syndrome (OMIM:253290)
- NALCN (sodium leak channel, non-selective): Freeman-Sheldon syndrome (ORPHA:2053, very frequent)
- BMPER (BMP binding endothelial regulator): diaphanospondylodysostosis (OMIM:608022)
- TRAF6 (TNF receptor associated factor 6): Autosomal dominant hypohidrotic ectodermal dysplasia (ORPHA:1810, occasional)
- AASS (aminoadipate-semialdehyde synthase): Hyperlysinemia (ORPHA:2203, occasional)
- GLI2 (GLI family zinc finger 2): Midline interhemispheric variant of holoprosencephaly (ORPHA:93926, frequent); Lobar holoprosencephaly (ORPHA:93924, frequent); Alobar holoprosencephaly (ORPHA:93925, frequent); 2 more
- RAB23 (RAB23, member RAS oncogene family): Carpenter syndrome (ORPHA:65759, frequent)
- PDPN (podoplanin): 1p36 deletion syndrome (ORPHA:1606, frequent)
- GFRA1 (GDNF family receptor alpha 1): Renal agenesis, bilateral (ORPHA:1848, very frequent)
- GLB1 (galactosidase beta 1): GM1 gangliosidosis type 1 (OMIM:230500)
- PAX3 (paired box 3): Craniofacial-deafness-hand syndrome (ORPHA:1529, very frequent)
- PTCH1 (patched 1): Midline interhemispheric variant of holoprosencephaly (ORPHA:93926, frequent); Lobar holoprosencephaly (ORPHA:93924, frequent); Alobar holoprosencephaly (ORPHA:93925, frequent); 1 more
- MBD5 (methyl-CpG binding domain protein 5): intellectual developmental disorder, autosomal dominant 1 (OMIM:156200, 1/2)
- PTPN11 (protein tyrosine phosphatase non-receptor type 11): LEOPARD syndrome 1 (OMIM:151100)
- EFNB1 (ephrin B1): Craniofrontonasal dysplasia (ORPHA:1520, very frequent)
- HSPA9 (heat shock protein family A (Hsp70) member 9): even-plus syndrome (OMIM:616854, 3/3)
- PLCH1 (phospholipase C eta 1): Alobar holoprosencephaly (ORPHA:93925, frequent)
- GJA1 (gap junction protein alpha 1): craniometaphyseal dysplasia, autosomal recessive (OMIM:218400, 5/5)
- FGF8 (fibroblast growth factor 8): Midline interhemispheric variant of holoprosencephaly (ORPHA:93926, frequent); Lobar holoprosencephaly (ORPHA:93924, frequent); Alobar holoprosencephaly (ORPHA:93925, frequent); 1 more
- ALX4 (ALX homeobox 4): frontonasal dysplasia with alopecia and genital anomaly (OMIM:613451)
- PRKAR1A (protein kinase cAMP-dependent type I regulatory subunit alpha): Acrodysostosis (ORPHA:950, very frequent)
- ABCA12 (ATP binding cassette subfamily A member 12): Harlequin ichthyosis (ORPHA:457, very frequent)
- LBR (lamin B receptor): Greenberg dysplasia (OMIM:215140, 3/4)
- PROP1 (PROP paired-like homeobox 1): Combined pituitary hormone deficiencies, genetic forms (ORPHA:95494, frequent); Non-acquired panhypopituitarism (ORPHA:90695, frequent)
- SOX3 (SRY-box transcription factor 3): Non-acquired panhypopituitarism (ORPHA:90695, frequent)
- GLI3 (GLI family zinc finger 3): Pallister-Hall syndrome (ORPHA:672, frequent)

Identifier: HP:0000457
Synonyms: Depressed dorsum of nose; Depressed nasal dorsum; Flat dorsum of nose; Flat nasal dorsum; Flat nose; Recessed dorsum of nose
Parent terms: is a Abnormal nasal dorsum morphology
